Organism: Rattus norvegicus
Source: Alliance of Genome Resources disease annotations
Evidence codes: IEA electronic annotation

Associated genes (2):
- LOC102551255 (tetraspanin-7-like): implicated via orthology, IEA based on TSPAN7 (Hsa)
- Tspan7 (tetraspanin 7): implicated via orthology, IEA based on TSPAN7 (Hsa)

Disease: non-syndromic X-linked intellectual disability 58
A non-syndromic X-linked intellectual disability characterized by mild to moderate intellectual disability and no consistent dysmorphic features that has material basis in hemizygous mutation in the TSPAN7 gene on chromosome Xp11.4.
Identifier: DOID:0112024
Synonyms: INTELLECTUAL DISABILITY, X-LINKED 58; MRX58; TSPAN7-RELATED CONDITION; XLID58; X-linked intellectual developmental disorder 58; X-linked mental retardation 58
Parent terms: is a non-syndromic X-linked intellectual disability; is a X-linked recessive disease
